PROCARBAZINE
Homo sapiens, Probes & Drugs

Targets (9):
- ALDH1A1 (aldehyde dehydrogenase 1 family member A1): biochemical pActivity 4.75
- ALOX15 (arachidonate 15-lipoxygenase): biochemical pActivity 5.1
- CYP1A2 (cytochrome P450 family 1 subfamily A member 2): biochemical pActivity 5.8
- CYP2C19 (cytochrome P450 family 2 subfamily C member 19): biochemical pActivity 5.3
- LMNA (lamin A/C): biochemical pActivity 5.5
- MAOA (monoamine oxidase A): inhibitor
- MAOB (monoamine oxidase B): inhibitor
- PTGS1 (prostaglandin-endoperoxide synthase 1): biochemical pActivity 6.52
- PTGS2 (prostaglandin-endoperoxide synthase 2): biochemical pActivity 5.82
